# chorion-containing eggshell pattern formation

Organism: Drosophila melanogaster
Source: Gene Ontology annotations
Aspect: biological process
Evidence codes: HMP high-throughput mutant phenotype; IGI genetic interaction; IMP mutant phenotype

The regionalization process that gives rise to the structural pattern of a chorion-containing eggshell such as those found in insects.

Genes annotated directly (12):
- Egfr (Epidermal growth factor receptor): involved in, IGI with Ras85D PMID:11606538
- emc (extra macrochaetae): involved in, IMP PMID:16026970
- grk (gurken): involved in, HMP PMID:1783295
- H15 (H15): involved in, IMP PMID:23972992
- hep (hemipterous): involved in, IMP PMID:11543614
- Lis-1 (Lissencephaly-1): involved in, IMP PMID:10993674
- mfr (misfire): involved in, IMP PMID:17386097
- mid (midline): involved in, IMP PMID:23972992
- mir-318 (mir-318 stem loop): involved in, IMP PMID:25786856
- Ras85D (Ras oncogene at 85D): involved in, IMP PMID:11606538; IMP PMID:11959829
- rhi (rhino): involved in, IMP PMID:11729157
- tor (torso): involved in, HMP PMID:1783295

Identifier: GO:0030381
Parent terms: is a regionalization; is a developmental process involved in reproduction; part of chorion-containing eggshell formation
